PPP2CA
Homo sapiens, Harmonizome dataset DEPOD Substrates of Phosphatases

protein phosphatase 2, catalytic subunit, alpha isozyme. This gene encodes the phosphatase 2A catalytic subunit. Protein phosphatase 2A is one of the four major Ser/Thr phosphatases, and it is implicated in the negative control of cell growth and division. It consists of a common heteromeric core enzyme, which is composed of a catalytic subunit and a constant regulatory subunit, that associates with a variety of regulatory subunits. This gene encodes an alpha isoform of the catalytic subunit. [provided by RefSeq, Jul 2008] (NCBI Entrez Gene Database, 5515)

Link: http://www.koehn.embl.de/depod/showp.php?gene=PPP2CA
Set type: phosphatase
Association: substrate-phosphatase associations from curation of literature and protein informatics databases
Measurement: association by data aggregation

Genes (87):
- AKT1 (AKT serine/threonine kinase 1)
- AKT3 (AKT serine/threonine kinase 3)
- ATM (ATM serine/threonine kinase)
- AXIN1 (axin 1)
- BAD (BCL2 associated agonist of cell death)
- BAX (BCL2 associated X, apoptosis regulator)
- BCAR1 (BCAR1 scaffold protein, Cas family member)
- BCL2 (BCL2 apoptosis regulator)
- BMPR2 (bone morphogenetic protein receptor type 2)
- CAD (carbamoyl-phosphate synthetase 2, aspartate transcarbamylase, and dihydroorotase)
- CAMK1 (calcium/calmodulin dependent protein kinase I)
- CAMK2A (calcium/calmodulin dependent protein kinase II alpha)
- CAMK2B (calcium/calmodulin dependent protein kinase II beta)
- CAMK2G (calcium/calmodulin dependent protein kinase II gamma)
- CAMK4 (calcium/calmodulin dependent protein kinase IV)
- CARD11 (caspase recruitment domain family member 11)
- CASP3 (caspase 3)
- CDK1 (cyclin dependent kinase 1)
- CDK2 (cyclin dependent kinase 2)
- CDK5R1 (cyclin dependent kinase 5 regulatory subunit 1)
- CDK9 (cyclin dependent kinase 9)
- CHEK1 (checkpoint kinase 1)
- CHEK2 (checkpoint kinase 2)
- CHUK (component of inhibitor of nuclear factor kappa B kinase complex)
- CREB1 (cAMP responsive element binding protein 1)
- EEF2 (eukaryotic translation elongation factor 2)
- ELF1 (E74 like ETS transcription factor 1)
- GAD1 (glutamate decarboxylase 1)
- GAD2 (glutamate decarboxylase 2)
- GOLGA2 (golgin A2)
- H2AX (H2A.X variant histone)
- H3C1 (H3 clustered histone 1)
- HDAC7 (histone deacetylase 7)
- HSPB1 (heat shock protein family B (small) member 1)
- IKBKB (inhibitor of nuclear factor kappa B kinase subunit beta)
- IL6ST (interleukin 6 cytokine family signal transducer)
- ITGB1 (integrin subunit beta 1)
- KRT8 (keratin 8)
- LOC102724652 (crystallin alpha A2)
- MAP2K1 (mitogen-activated protein kinase kinase 1)
- MAP2K4 (mitogen-activated protein kinase kinase 4)
- MAP3K7 (mitogen-activated protein kinase kinase kinase 7)
- MAPK1 (mitogen-activated protein kinase 1)
- MAPK14 (mitogen-activated protein kinase 14)
- MAPK8 (mitogen-activated protein kinase 8)
- MAPKAPK2 (MAPK activated protein kinase 2)
- MAPT (microtubule associated protein tau)
- MBP (myelin basic protein)
- MDM2 (MDM2 proto-oncogene)
- MYC (MYC proto-oncogene, bHLH transcription factor)
- NEFH (neurofilament heavy chain)
- PACS1 (phosphofurin acidic cluster sorting protein 1)
- PAK1 (p21 (RAC1) activated kinase 1)
- PLK1 (polo like kinase 1)
- PNCK (pregnancy up-regulated nonubiquitous CaM kinase)
- PPP1R1A (protein phosphatase 1 regulatory inhibitor subunit 1A)
- PPP1R1B (protein phosphatase 1 regulatory inhibitor subunit 1B)
- PPP2R5A (protein phosphatase 2 regulatory subunit B'alpha)
- PRKAA1 (protein kinase AMP-activated catalytic subunit alpha 1)
- PRKACA (protein kinase cAMP-activated catalytic subunit alpha)
- PRKCA (protein kinase C alpha)
- PRKCB (protein kinase C beta)
- PRKCD (protein kinase C delta)
- PRKCI (protein kinase C iota)
- PRKD1 (protein kinase D1)
- PRKG1 (protein kinase cGMP-dependent 1)
- PXN (paxillin)
- RACGAP1 (Rac GTPase activating protein 1)
- RAF1 (Raf-1 proto-oncogene, serine/threonine kinase)
- RBL1 (RB transcriptional corepressor like 1)
- RELA (RELA proto-oncogene, NF-kB subunit)
- RHO (rhodopsin)
- RPS6KA1 (ribosomal protein S6 kinase A1)
- RPS6KA3 (ribosomal protein S6 kinase A3)
- RPS6KB1 (ribosomal protein S6 kinase B1)
- SMAD1 (SMAD family member 1)
- SMAD3 (SMAD family member 3)
- SMO (smoothened, frizzled class receptor)
- SNCA (synuclein alpha)
- SPHK1 (sphingosine kinase 1)
- SRC (SRC proto-oncogene, non-receptor tyrosine kinase)
- STK3 (serine/threonine kinase 3)
- STK4 (serine/threonine kinase 4)
- TP53 (tumor protein p53)
- TRAF2 (TNF receptor associated factor 2)
- VASP (vasodilator stimulated phosphoprotein)
- VIM (vimentin)
